Organism: Rattus norvegicus
Source: Gene Ontology annotations
Aspect: molecular function
Evidence codes: IBA biological aspect of ancestor; IPI physical interaction; ISO sequence orthology

Genes annotated directly (4):
- Clic6 (CLIC family member 6): enables, IPI with Drd3 PMID:14499480; IBA
- Drd1: enables, IPI with Drd3 PMID:14732731
- Palm (paralemmin): enables, ISO
- Ppp1r1b (protein phosphatase 1, regulatory (inhibitor) subunit 1B): enables, IPI with Drd3 PMID:19465068

GO term: D3 dopamine receptor binding
Binding to a D3 dopamine receptor.
Identifier: GO:0031750
Parent terms: is a dopamine receptor binding
